Organism: Homo sapiens
Source: Harmonizome dataset GO Biological Process Annotations 2025
Set type: biological process
Association: gene-biological process associations from curated gene annotations
Measurement: association by literature curation

Genes (33):
- ARL8B (ARF like GTPase 8B)
- CD2 (CD2 molecule)
- CD226 (CD226 molecule)
- CEBPG (CCAAT enhancer binding protein gamma)
- CLEC2A (C-type lectin domain family 2 member A)
- CORO1A (coronin 1A)
- FCGR3B (Fc gamma receptor IIIb)
- GRB2 (growth factor receptor bound protein 2)
- GZMB (granzyme B)
- HCST (hematopoietic cell signal transducer)
- KIF5B (kinesin family member 5B)
- KIR3DL1 (killer cell immunoglobulin like receptor, three Ig domains and long cytoplasmic tail 1)
- KLRF2 (killer cell lectin like receptor F2)
- KLRK1 (killer cell lectin like receptor K1)
- LYST (lysosomal trafficking regulator)
- MICA (MHC class I polypeptide-related sequence A)
- NECTIN2 (nectin cell adhesion molecule 2)
- NKG7 (natural killer cell granule protein 7)
- PIK3CB (phosphatidylinositol-4,5-bisphosphate 3-kinase catalytic subunit beta)
- PIK3R1 (phosphoinositide-3-kinase regulatory subunit 1)
- PLEKHM2 (pleckstrin homology and RUN domain containing M2)
- PVR (PVR cell adhesion molecule)
- RAET1E (retinoic acid early transcript 1E)
- RAET1G (retinoic acid early transcript 1G)
- SLAMF7 (SLAM family member 7)
- TUBB (tubulin beta class I)
- TUBB4B (tubulin beta 4B class IVb)
- ULBP1 (UL16 binding protein 1)
- ULBP2 (UL16 binding protein 2)
- ULBP3 (UL16 binding protein 3)
- VAMP2 (vesicle associated membrane protein 2)
- VAMP7 (vesicle associated membrane protein 7)
- VAV1 (vav guanine nucleotide exchange factor 1)

Gene set: natural killer cell mediated cytotoxicity
The directed killing of a target cell by a natural killer cell through the release of granules containing cytotoxic mediators or through the engagement of death receptors. (Gene Ontology, GO_0042267)
Link: http://amigo.geneontology.org/amigo/term/GO:0042267
